Gene set: GOBP_RESPONSE_TO_OXYGEN_RADICAL
Species: Homo sapiens
Database: MSigDB 2026.2.Hs, GO biological process
Description: response to oxygen radical
Exact source: GO:0000305

Members (26):
- ADPRS (ADP-ribosylserine hydrolase)
- APOA4 (apolipoprotein A4)
- ATOX1 (antioxidant 1 copper chaperone)
- ATP7A (ATPase copper transporting alpha)
- BMP7 (bone morphogenetic protein 7)
- CCS (copper chaperone for superoxide dismutase)
- CD36 (CD36 molecule (CD36 blood group))
- CYGB (cytoglobin)
- DHFR (dihydrofolate reductase)
- DHFRP1 (dihydrofolate reductase pseudogene 1)
- FBLN5 (fibulin 5)
- GCH1 (GTP cyclohydrolase 1)
- MB (myoglobin)
- MT3 (metallothionein 3)
- NFE2L2 (NFE2 like bZIP transcription factor 2)
- NOS3 (nitric oxide synthase 3)
- NQO1 (NAD(P)H quinone dehydrogenase 1)
- PARK7 (Parkinsonism associated deglycase)
- PRDX1 (peroxiredoxin 1)
- PRDX2 (peroxiredoxin 2)
- SOD1 (superoxide dismutase 1)
- SOD2 (superoxide dismutase 2)
- SOD3 (superoxide dismutase 3)
- TXNRD2 (thioredoxin reductase 2)
- UCP2 (uncoupling protein 2)
- UCP3 (uncoupling protein 3)
